Organism: Homo sapiens
Source: ChEA3 tissue library, liver
Content: genes co-expressed with the factor in samples of this tissue

Co-expressed genes (300):
EFCAB6, TNRC18P2, CCNL2P1, CIB3, CLLU1-AS1, TSEN15P2, GPM6A, APOOL, TAS2R40, BTF3P15, RPL35AP31, RP11-170N16.2, CTD-2182N23.1, RP11-529J17.3, MTND2P6, AGGF1P1, HNRNPCP6, IGHEP2, ASB10, RP11-1134I14.6, RP11-157G21.2, ARHGEF33, PLN, ZNF557, ZNF302,
TRAV29DV5, RP11-144G6.13, AGGF1P2, FCGR1CP, ANKRD34A, GMCL1P2, TRAV38-2DV8, EML1, FHL3, TMTC3, MEIKIN, XXBAC-BPG541D20.6, BTF3P8, CTD-2165H16.3, PURG, RP11-345J4.1, RP11-318A15.7, CYP27C1, XXBAC-BCX360G3.2, XXBAC-BPG554J19.2, RP11-38C17.1, CD1E, THEMIS, CR2, PNMA8B,
TTC21A, RBM43P1, PHIP, LCMT2, KCNA1, TRAV13-2, RP11-758N13.3, HLA-DRB7, RP13-93L13.2, OR51E1, HTR3C, NXT2, CLCN1, SPATA4, IQCF1, TET2, HUS1B, PIK3CA, AC019181.3, MYADML, RAB38, MTCYBP16, IGKV1-13, UTP20, PDE1B,
MTND4LP5, RNF17, FBXL9P, TRBV23-1, KBTBD12, ALKAL1, RP3-395C13.1, ZNF570, FCER2, MFAP1P1, RPL5P11, TYR, ACTRT1, NEPNP, AC083873.4, RP11-451J24.1, RPSAP44, CENPCP1, RPS2P24, AC006042.8, CTD-3107M8.2, WDR75, GTF2IRD1P1, BNIP3P37, ZBED6,
ZNF106, ZNF184, RP11-646I6.3, WDR17, MTCO3P13, RP11-302M6.4, SLCO5A1, ZNF681, NDUFAF4P1, C17orf100, AC012314.19, RP11-57G10.1, SUSD5, LDAH, CTD-2522B17.8, BTBD7P1, ALMS1, HOXA2, RP11-292B8.2, MCPH1, CIPC, USP1, RP11-34E5.4, RPL7P13, MTND2P8,
VN1R105P, CTA-351J1.1, SPATA32, THAP8, RP11-953B20.2, NMNAT3, RP11-111F5.2, AC000367.1, ZNF549, RP11-548K12.12, RBM12, RPL35P8, RP11-719L21.1, CDC73, NANOS3, TAF1L, BTF3L4P3, ABC13-47488600E17.1, IGKV2-4, CCDC171, DENND1B, ASNSP4, LMNTD1, VTI1A, SLC9C1,
RFX3, TRBV6-4, PRR19, RPL3P10, AC098614.2, B3GLCT, HELQ, MINDY4, TRIM13, PLEKHA3, CENPL, CAMKK1, RPL7AP73, RP11-169L17.3, ANKRD36C, ZNF280C, REST, NVL, RP11-75L1.2, ZNF544, BLOC1S5, CEP128, PPP1R12A, RPL12P1, NECAP2,
CD300C, GRAP, ZNF157, RP11-483K5.2, AC010150.1, RP3-499B10.3, RP11-309L24.6, LIN52, PHACTR2, DDX18, CYP4F62P, MTND1P10, ACYP1, NAA25, RFTN2, ICE2, CENPO, UBE2D1, UBXN7, CTB-50L17.2, RP11-90H3.1, SPAST, CCR7, SHCBP1L, GS1-388B5.4,
UVRAG, KBTBD2, ZNF92, AC013262.1, TCEANC, BUB1B, SYNE1, UPRT, PCBP3, RPL5P15, ZNF430, HDAC4, RPL5P33, PUS7L, RPL34P26, IMPG2, RP11-24C14.1, CD6, OR6R2P, MCM10, ATP5PBP3, WDR53, LRRC37A13P, HMGB1P8, ZNF85,
RP11-927P21.7, ZNF582, GPATCH1, ZZZ3, FRG2, ABHD5, NPM1P41, RNF32, CEP19, RNF168, BP-21201H5.1, AQR, SLF2, PLD5, MTND1P9, ADAM3A, MINAR1, IGKV2OR2-1, CUL2, RP11-665C16.8, CA13, PDE6G, MOSPD2, MATR3, CEP135,
TMSB15A, SLC25A35, RBBP4P5, MOB1A, CAMK4, KIF14, TSPAN2, ARFGEF1, IGHV1-46, FBXO30, USP45, MTND1P2, ASB2, RNF2, THAP5P1, FANCD2, FCER1A, CTD-2521M24.4, RP11-278C7.1, SP4, SUMO4, ZNF724, RP1-296G17.3, ATG16L1, RP11-621K7.1,
PHTF2, ZNF646, RAB3GAP2, SESN1, ARB2A, ZNF43, SIT1, ZNF136, HTR3B, FGD5P1, NXPE3, DDX52, PLD6, FCRLB, RP11-244H3.4, RPS3AP43, HRH4, SCYL3, RP11-108B14.4, PPM1K, RAB12, PABPC1L2A, RP9P, MAP2K6, SNX21

Transcription factor: ZNF81 (zinc finger protein 81)
